Adult Liposarcoma
Homo sapiens, DisGeNET, all sources

UMLS: C0278608
Class: Neoplastic Process

Score 0.1 to 0.3 (4):
DDIT3, FUS, MDM2, TP53

Score below 0.1, mostly text-mined (139):
CDK4 PPARG MIR155 CD6 CDKN2A EWSR1 PLIN1 FRS2 TARDBP MIR193B AKT1 CTAG1B FASN FOLH1 ABCB1 PIK3CA PTEN RET AURKA TERT HMGA2 TBC1D9 MBTPS2 PNPLA2 CTAG1A
CAVIN1 MXLPO A2M APC STS ATP2A2 CCND1 CASP10 CAV2 CCK CDK11B CEBPB CHEK1 KLF6 CPM CRK CSF1R CTNNB1 E2F1 E2F4 EGFR EPAS1 FGFR1 GDNF GNAS
GPS2 HCCS HMGA1 HOXC13 HSP90AA1 HTC2 IGF1 IGF2 IGFBP5 IL6 KCNH1 KIT LBR LDLR LEP LPP MAZ MAP3K5 MLH1 MMP2 MSH2 MSRA NF1 YBX1 DDR2
OSBP PDGFRA PDGFRB PER1 PIK3CB PIK3CD PIK3CG PLAG1 PLK1 PSMD8 PTK2 PTK7 PTX3 RASA2 RPS14 S100A4 SBF1 SDC1 SOD1 SOX2 SOX10 SRC SREBF1 STAT3 STAT6
TAF12 TAL1 THRSP TIMP1 TIMP4 TRIO VIM XPO1 ZIC1 PAX8 TAF15 CAVIN2 MBTPS1 PER2 DYRK1B GPNMB SPIN1 SOX21 ATF6 CDK19 SMUG1 WWTR1 FGF21 FOXP1 EML4
G0S2 HEATR3 TP53INP2 PNPLA3 MYOCD PDIK1L MIR145 MIR25 MIR26A2 MIR451A BCRP1 CCDC180 LOC107228383 H3P10
